Organism: Homo sapiens
Source: Harmonizome dataset HPO Gene-Disease Associations
Set type: phenotype
Association: gene-phenotype associations by mapping disease genes to disease phenotypes
Measurement: association by data aggregation

Genes (45):
PEX12, KAT6B, GATA6, PEX10, OFD1, RIT1, KRAS, PEX26, PEX13, SOS1, PEX11B, WASHC5, FOXF1, PEX16, PEX1, RAF1, PEX19, MKS1, EPHX1, NRAS, PTPN11, CCDC22, PEX6, INSR, SETBP1,
PEX3, VANGL1, FANCB, HRAS, BRAF, PEX5, A2ML1, TRIP11, PEX2, ABCC6, GATA1, EFNB1, SLC26A2, COL2A1, WNT3, PEX14, RNU4ATAC, SCARF2, HOXD13, UBA1

Set: fetal ultrasound soft marker
An finding upon obstetric ultrasound examination performed at around 16 to 20 weeks of gestation that is abnormal but not clearly identifiable as a fetal anatomic malformation or growth restriction. Such findings are known as soft markers since they are associated with increased risk for fetal aneuploidy or other disorders. (Human Phenotype Ontology, HP_0011425)
Link: http://compbio.charite.de/hpoweb/showterm?id=HP:0011425
